Organism: Homo sapiens
Source: Harmonizome dataset DepMap CRISPR Gene Dependency
Set type: cell line
Association: gene-cell line associations by sensitivity of cell line to gene knockdown
Measurement: relative cell proliferation

Genes (478):
TTC39C, ZNF493, CLCA2, FBXL7, ZNF41, TENM4, DNASE2, SLC5A9, DAND5, SLC24A4, SLC35D4, NIPAL1, IFIT2, TM4SF5, ZNF443, C3AR1, TEC, FRMPD2, NUPR1, KLF1, GJB3, CCDC125, RASD1, PSMD10, DCUN1D4,
C12orf57, PRDM9, SEMA3D, PIR, NACC1, LRRC52, MAST1, ZMYM5, SUCO, CTTN, ABCC10, NAAA, SMCR8, ARHGAP25, ZNF430, CXCL13, CNGA3, STX10, ZBTB21, ZNF208, RND2, C14orf93, HOXC12, TRO, RAD23A,
TRMT1, PRRX2, APOBEC1, RNASE13, SLC35D1, ZNF253, MRGPRX4, TMOD4, ZNF100, FAM221A, PDE9A, SLC25A17, GSTA4, TLN2, IMPG2, CFAP221, TINAG, PYGM, CSN2, NOD1, WFDC10B, NUMB, HCLS1, TM7SF2, KRT75,
CIMIP2B, VWC2, TF, DOK5, PCSK9, NYX, SCMH1, RC3H2, RBP5, DGUOK, GMIP, NCS1, GJB2, SPATS2, GALR1, ANKRD62, UBQLN3, FAM216B, OCIAD2, CETP, SPATA46, THEM5, RAX2, ZNF655, TMEM145,
BCKDK, ADGRG1, TRIM36, CREBZF, ASIC1, TECRL, HOXC4, OR51F2, TRIP12, CD40LG, LMNB1, MPZL2, MAN2B1, COBL, C1QTNF9B, ACP6, LAMA3, L3MBTL1, DPPA2, TMEM8B, CD180, ZNF541, LAG3, RNF115, TRMT44,
PIF1, DEFB116, GAS2L2, SPATS1, TAPBPL, GFAP, PLOD2, APOLD1, SPINT2, CTNNA1, ZCCHC14, LYL1, NPM3, GSG1L, GNPDA1, DHX29, SVIL, CCL19, DCAKD, PAQR8, RASAL3, ST3GAL3, LDB3, KCND1, REV1,
ATXN7L3B, CYP7B1, SAG, ZBTB3, TM2D2, BBX, IQGAP3, POFUT3, ZNF510, ANKRD33, MTM1, THBS4, RNF122, DYNC1LI2, ATOSB, HR, METTL27, M1AP, SLC25A39, DDHD1, ENOX1, PSME2, AFM, DNAJB13, IL12RB1,
ART3, KIAA0586, FAM135A, LARGE1, CRK, CCDC124, TMEM132E, STAC, CSGALNACT2, SCGB2A1, BATF2, TMEM205, BLOC1S3, NAB1, GNRHR, RETSAT, LPCAT3, SMYD5, ETV3L, ANKRD39, TMEM230, CBX7, DIRAS3, NIPA1, FOXM1,
FCRL3, EDAR, IQCK, PLPPR2, ZNF280A, MMP3, FAIM2, ANXA8L1, FAM89B, CAVIN4, IGF2R, CYP4F2, AGAP2, IGFBP6, PRDX2, C1S, CCL16, SACK1H, SLC4A5, ZFPL1, COL8A2, GNB3, MAP4K2, SNN, SMDT1,
KRT78, SLC5A1, E2F5, TMEM127, HRH4, MGST3, CCDC191, S100A1, CALR, SLC35E1, KANK2, PIGB, NEUROG3, GRIN2D, KIF2C, TTC5, ANXA11, CHRDL2, PSD4, SLC30A5, OCIAD1, OR13C2, AP3B2, SLC2A8, ANTXRL,
TMEM200C, ZDHHC15, OR5D14, MCM9, HOXC6, ADGRV1, TREML4, RNF41, WFDC10A, LETM2, ZNF646, RASGRP4, RSPO1, ZNFX1, FAM178B, PDE1C, UNC13C, FNDC8, CYP2S1, BECN1, TAF1L, PCDHGC4, INMT, TMEM215, APOBEC3G,
SP1, CCDC183, CST11, PNMA2, CLEC4M, OR5AU1, YPEL1, PRG3, SCAF8, GABRB3, CBLIF, PALB2, ZBTB39, DAAM1, CSNK1A1L, G6PC1, RSPO4, XPA, PCDH18, RAVER1, ZCCHC13, TMEM61, SCAF1, SLC9C1, WDR83OS,
OR6A2, TRA2A, NECAP1, NSD1, SNAP91, DMKN, ZNF251, FYB2, IGSF11, LYPLA1, NAGLU, SH3BP4, F2RL2, OR6C76, RLN3, LRRC41, POM121L12, TMEM94, TSPO, CST6, SPMIP8, IQCF1, CASP9, HSPA6, ITGA3,
TBC1D10C, DRAM2, NPTX2, MICA, IL37, ITLN1, NAB2, ARHGEF11, FBXO27, RYR3, SERPINA11, STARD9, PEMT, KLLN, CFAP95, ALPI, MXD1, PNMA5, DMRTC2, TMEM106C, MLF2, CMIP, DUOX1, ZKSCAN2, POU3F3,
SLC25A20, THTPA, SLC4A4, LYZL4, DFFB, GABRA3, TMEM63B, EHBP1L1, GCHFR, FAM228A, PYY, ASCC1, AVPR1B, GALNT17, IL22, ASB8, HERC5, ITGA1, PITPNC1, MSANTD3, STAT6, FCRLA, AUP1, ARHGEF2, TULP3,
TBX18, CHMP4A, BICD1, SCP2D1, ZMYND12, ZNF200, IYD, BRCA2, RUFY3, GCA, HGD, ZNF507, CLEC2L, RNF181, HNRNPUL2, ADAMTS14, FABP1, ELMO1, MAVS, KRABD2, MYL6B, GNG8, RCCD1, GARIN1B, CDKL1,
PTGFRN, HASPIN, TNNT3, ZFYVE26, MUS81, SPRED3, CSRP3, PCNX3, TBC1D2, CRHBP, TMEM69, TCF15, TOP6BL, FBXL15, LRRC46, SNX33, HECTD1, CNOT10, ZFP1, RAB4B, ZFYVE16, HS3ST4, RNF138, OTOR, SETD9,
STAR, OCSTAMP, CIDEA, FIS1, ZNF333, CES5A, FAM170B, CACNA1A, MAP7D3, GDF2, B3GNT8, SNRPA, ZNF80, EMP3, MAPKBP1, TSACC, BRCA1, PC, STAT5A, ELK4, PEAR1, VPS37C, MYSM1, HAPLN4, CCDC8,
ZNF658, OR7C2, CPAMD8, WDR5B, ITGA11, ICAM5, BMP8B, RTN3, POLR1D, AQP7, GDF3, SBK1, MAPKAPK3, CYP26A1, ANKS4B, METTL8, BRINP1, CHRM5, REM1, SLC1A6, AKR1A1, MAST3, TLE1, GLYAT, CTSK,
SLC17A6, FBLN7, LYAR

Gene set: BICR31
cell line derived from upper_aerodigestive_tract (Cancer Cell Line Encyclopedia)
Link: https://depmap.org/portal/cell_line/ACH-000228
